Organism: Homo sapiens
Source: GenCC gene-disease validity submissions

Genes (1):
- ARX (aristaless related homeobox): supportive (x-linked, Orphanet) PMID:14722918

Disease: corpus callosum agenesis-abnormal genitalia syndrome
Identifier: MONDO:0010224
